Gene list: MORM syndrome ORPHA:75858
Species: Homo sapiens
Database: Enrichr library Orphanet Augmented 2021
Set type: genes associated with a disease
Resource: http://www.orphadata.org/

Genes (101):
- ACAP3 (ArfGAP with coiled-coil, ankyrin repeat and PH domains 3)
- ANAPC2 (anaphase promoting complex subunit 2)
- ANKRD52 (ankyrin repeat domain 52)
- ARFGAP1 (ARF GTPase activating protein 1)
- ARHGAP33 (Rho GTPase activating protein 33)
- ASIC3 (acid sensing ion channel subunit 3)
- ATAD3A (ATPase family AAA domain containing 3A)
- ATP13A1 (ATPase 13A1)
- ATXN2L (ataxin 2 like)
- BOP1 (BOP1 ribosomal biogenesis factor)
- CAPN15 (calpain 15)
- CCAR2 (cell cycle and apoptosis regulator 2)
- CEP131 (centrosomal protein 131)
- CHERP (calcium homeostasis endoplasmic reticulum protein)
- CHTF18 (chromosome transmission fidelity factor 18)
- CIZ1 (CDKN1A interacting zinc finger protein 1)
- CLASRP (CLK4 associating serine/arginine rich protein)
- CLUH (CLUH binding protein of NUMT mRNA)
- CPSF1 (cleavage and polyadenylation specific factor 1)
- CRAMP1 (cramped chromatin regulator 1)
- DCAF15 (DDB1 and CUL4 associated factor 15)
- DHX30 (DExH-box helicase 30)
- DPH7 (diphthamide biosynthesis 7)
- DVL2 (dishevelled segment polarity protein 2)
- E4F1 (E4F transcription factor 1)
- EDC4 (enhancer of mRNA decapping 4)
- FAAP100 (FA core complex associated protein 100)
- FBXL6 (F-box and leucine rich repeat protein 6)
- FLYWCH1 (FLYWCH-type zinc finger 1)
- FZR1 (fizzy and cell division cycle 20 related 1)
- GIT1 (GIT ArfGAP 1)
- GLI4 (GLI family zinc finger 4)
- HGS (hepatocyte growth factor-regulated tyrosine kinase substrate)
- HSF1 (heat shock transcription factor 1)
- ILF3 (interleukin enhancer binding factor 3)
- INO80E (INO80 complex subunit E)
- INPP5E (inositol polyphosphate-5-phosphatase E)
- INTS1 (integrator complex subunit 1)
- INTS11 (integrator complex subunit 11)
- IRF2BP1 (interferon regulatory factor 2 binding protein 1)
- KAT2A (lysine acetyltransferase 2A)
- KLC2 (kinesin light chain 2)
- KLHL17 (kelch like family member 17)
- KMT2B (lysine methyltransferase 2B)
- KMT5C (lysine methyltransferase 5C)
- LRFN4 (leucine rich repeat and fibronectin type III domain containing 4)
- LRRC14 (leucine rich repeat containing 14)
- LZTR1 (leucine zipper like post translational regulator 1)
- MEN1 (menin 1)
- MLLT1 (MLLT1 super elongation complex subunit)
- MTA1 (metastasis associated 1)
- MYBBP1A (MYB binding protein 1a)
- NCLN (nicalin)
- NDOR1 (NADPH dependent diflavin oxidoreductase 1)
- NEURL4 (neuralized E3 ubiquitin protein ligase 4)
- NPHP4 (nephrocystin 4)
- NSMF (NMDA receptor synaptonuclear signaling and neuronal migration factor)
- PCNX3 (pecanex 3)
- PELP1 (proline, glutamate and leucine rich protein 1)
- PHRF1 (PHD and ring finger domains 1)
- PIDD1 (p53-induced death domain protein 1)
- PIGQ (phosphatidylinositol glycan anchor biosynthesis class Q)
- PKD1 (polycystin 1, transient receptor potential channel interacting)
- POLRMT (RNA polymerase mitochondrial)
- PRR12 (proline rich 12)
- PRRC2A (proline rich coiled-coil 2A)
- PRRC2B (proline rich coiled-coil 2B)
- PTOV1 (PTOV1 extended AT-hook containing adaptor protein)
- PTPN23 (protein tyrosine phosphatase non-receptor type 23)
- RABL6 (RAB, member RAS oncogene family like 6)
- REXO1 (RNA exonuclease 1 homolog)
- RHOT2 (ras homolog family member T2)
- SBF1 (SET binding factor 1)
- SCAF1 (SR-related CTD associated factor 1)
- SCRIB (scribble planar cell polarity protein)
- SETD1A (SET domain containing 1A, histone lysine methyltransferase)
- SF3A2 (splicing factor 3a subunit 2)
- SH2B1 (SH2B adaptor protein 1)
- SLC25A22 (solute carrier family 25 member 22)
- SMPD4 (sphingomyelin phosphodiesterase 4)
- SNAPC4 (small nuclear RNA activating complex polypeptide 4)
- SNRNP70 (small nuclear ribonucleoprotein U1 subunit 70)
- SPPL2B (signal peptide peptidase like 2B)
- SRRT (serrate, RNA effector molecule)
- SSBP4 (single stranded DNA binding protein 4)
- SYMPK (symplekin scaffold protein)
- TAF1C (TATA-box binding protein associated factor, RNA polymerase I subunit C)
- TELO2 (telomere maintenance 2)
- TMEM201 (transmembrane protein 201)
- TMEM259 (transmembrane protein 259)
- TMEM94 (transmembrane protein 94)
- VARS2 (valyl-tRNA synthetase 2, mitochondrial)
- WDR24 (WD repeat domain 24)
- WIZ (WIZ zinc finger)
- ZDHHC8 (zDHHC palmitoyltransferase 8)
- ZNF282 (zinc finger protein 282)
- ZNF512B (zinc finger protein 512B)
- ZNF579 (zinc finger protein 579)
- ZNF598 (zinc finger protein 598, E3 ubiquitin ligase)
- ZNF777 (zinc finger protein 777)
- ZNF865 (zinc finger protein 865)
